Gene set: PMC8046804-41467 2021 22478 MOESM11 ESM.xlsx-Amp AA-TCGA-Unnamed 23 TEAD1
Species: Homo sapiens
Database: Enrichr library Rummagene transcription factors
Study: PMC8046804
Set type: gene sets mined from supplementary tables of open-access papers
Resource: https://rummagene.com/

Genes (63):
PDCD1LG2, FOXD4, LURAP1L, TTC39B, PLPP6, RLN2, BRD10, FOXD4L6, IL33, ZNG1A, INSL6, SMARCA2, FOXD4L3, FOXD4L4, ERMP1, KDM4C, WASH3P, ZNG1E, TPD52L3, RANBP6, AK3, PSIP1, SPATA6L, FREM1, KCNV2,
MLANA, FOXD4L5, ZNG1F, WASH6P, DMRT3, TYRP1, KANK1, RLN1, NFIB, WASHC1, FOXD4L1, RCL1, DMAC1, SNAPC3, PTPRD, UHRF2, RIC1, WASH4P, DOCK8, ZDHHC21, SLC1A1, CDC37L1, CCDC171, DMRT2, WASH2P,
GLIS3, ZNG1B, CER1, PUM3, DMRT1, VLDLR, GLDC, RFX3, JAK2, CD274, PLGRKT, MPDZ, ZNG1C
